Gene list: motile primary cilium
Species: Homo sapiens
Database: Harmonizome dataset COMPARTMENTS Text-mining Protein Localization Evidence Scores
Description: A primary cilium which may contain a variable array of axonemal microtubules and also contains molecular motors. Motile primary cilia display a distinct twirling motion that directs fluid flow asymmetrically across the cellular surface to affect asymmetric body plan organization. (Gene Ontology, GO_0031512)
Set type: cellular component
Association: protein-cellular component associations from automated text-mining of biomedical literature
Measurement: association by text-mining

Genes (38):
RFX3 RFX4 DNAAF11 NME8 TBX6 PITX2 HYDIN DYNC2LI1 RFX1 LEFTY2 GFI1B VANGL2 MKS1 NOTO ARF4 ARL13B SHH ACVR1 KIF3B DNAI1 RFX5 FOXJ1 IFT88 BBS2 GLI3
GLI2 FOXA2 KIF3A PRICKLE2 NME3 NME4 PKD2 VANGL1 PKD1 DNAH5 NME2 DLL1 CDKN1B
